Organism: Rattus norvegicus
Source: Gene Ontology annotations
Aspect: biological process
Evidence codes: IBA biological aspect of ancestor; IEA electronic annotation; ISO sequence orthology; ISS sequence or structural similarity

Genes annotated directly (8):
- Stambpl1 (STAM binding protein-like 1): involved in, IEA
- Cyld (CYLD lysine 63 deubiquitinase): involved in, IBA; ISO
- Brcc3 (BRCA1/BRCA2-containing complex subunit 3): involved in, IEA; ISS; ISO
- Brcc3dc (BRCA1/BRCA2-containing complex, subunit 3, domain containing): involved in, IEA
- Tnfaip3 (TNF alpha induced protein 3): acts upstream of or within, ISO | involved in, IEA; ISO
- Spata2 (spermatogenesis associated 2): involved in, ISS; IEA; ISO
- Stambp (Stam binding protein): involved in, IEA
- Usp13 (ubiquitin specific peptidase 13): acts upstream of or within, ISO | involved in, ISO

Genes annotated directly: involved in, IEA; ISO (9):
Usp25, Psmd14, Abraxas2, Zranb1, Usp33, Usp20, Otud4, Usp8, Usp9x

Genes annotated directly: involved in, ISO (9):
Usp17l8, Otub2, Usp17la2, Usp27x, Otud7b, Shmt2, Usp17la, Otud1, Usp17lh

Genes annotated directly: involved in, ISS; ISO (4):
- Usp7 (ubiquitin specific peptidase 7)
- Otud5 (OTU deubiquitinase 5)
- Atxn3 (ataxin 3)
- Yod1 (YOD1 deubiquitinase)

GO term: protein K63-linked deubiquitination
A protein deubiquitination process in which a K63-linked ubiquitin chain, i.e. a polymer of ubiquitin formed by linkages between lysine residues at position 63 of the ubiquitin monomers, is removed from a protein.
Identifier: GO:0070536
Parent terms: is a protein deubiquitination
